# 9+2 motile cilium

Organism: Xenopus tropicalis
Source: Gene Ontology annotations
Aspect: cellular component
Evidence codes: IBA biological aspect of ancestor; IEA electronic annotation; ISS sequence or structural similarity

A motile cilium where the axoneme has a ring of nine outer microtubule doublets plus two central microtubules (and is therefore called a 9+2 axoneme).

Genes annotated directly (2):
- cfap221 (cilia and flagella associated protein 221): is active in, IBA
- rsph9 (radial spoke head 9 homolog): located in, ISS

Genes annotated directly: located in, IEA (8):
- LOC100497531 (dynein heavy chain 11, axonemal)
- cep164 (centrosomal protein 164kDa)
- dnah5 (dynein axonemal heavy chain 5)
- LOC100488102 (dynein heavy chain 5, axonemal)
- dnah9 (dynein, axonemal, heavy chain 9)
- ak8 (adenylate kinase 8)
- dnah11 (dynein axonemal heavy chain 11)
- dnah10 (dynein axonemal heavy chain 10)

Further genes annotated to more specific terms (41):
- LOC101734221 (tubulin monoglycylase TTLL3)
- LOC100489248 (tubulin monoglycylase TTLL3)
- cfap251 (cilia and flagella associated protein 251)
- LOC116409496 (tubulin monoglycylase TTLL3-like)
- drc8 (dynein regulatory complex subunit 8)
- LOC100493511 (tubulin monoglycylase TTLL3)
- iqcg (IQ motif containing G)
- dnah1 (dynein axonemal heavy chain 1)
- cfap69 (cilia and flagella associated protein 69)
- LOC101730880 (tubulin monoglycylase TTLL3)
- ift88 (intraflagellar transport 88)
- LOC116408257 (tubulin monoglycylase TTLL3-like)
- tacr1 (tachykinin receptor 1)
- spef2 (sperm flagellar 2)
- ttc29 (tetratricopeptide repeat domain 29)
- LOC116410516 (tubulin monoglycylase TTLL3-like)
- drc4 (dynein regulatory complex subunit 4)
- abhd2 (abhydrolase domain containing 2)
- LOC101730911 (tubulin monoglycylase TTLL3)
- tacr3 (tachykinin receptor 3)
- spag6 (sperm associated antigen 6)
- LOC116409788 (tubulin monoglycylase TTLL3-like)
- LOC116411000 (tubulin monoglycylase TTLL3-like)
- dnah12 (dynein, axonemal, heavy chain 12)
- saxo2 (stabilizer of axonemal microtubules 2)
- tekt4 (tektin 4)
- cfap65 (cilia and flagella associated protein 65)
- dnajb13 (DnaJ heat shock protein family (Hsp40) member B13)
- morn5 (MORN repeat containing 5)
- tekt3 (tektin 3)
- cfap61 (cilia and flagella associated protein 61)
- spaca9 (sperm acrosome associated 9)
- ttll3 (tubulin tyrosine ligase like 3)
- rsph1 (radial spoke head component 1)
- LOC105947023 (tubulin monoglycylase TTLL3)
- LOC100496251 (tubulin monoglycylase TTLL3)
- XB5950141 (uncharacterized XB5950141)
- ptchd3 (patched domain containing 3)
- LOC105946870 (tubulin monoglycylase TTLL3)
- LOC100490189 (tubulin monoglycylase TTLL3)
- adgb (androglobin)

Identifier: GO:0097729
Synonyms: motile 9+2 cilium
Parent terms: is a motile cilium
Child terms with annotated genes: sperm flagellum (42)
